nuclease activity
Homo sapiens, Harmonizome dataset GO Molecular Function Annotations 2023

Catalysis of the hydrolysis of ester linkages within nucleic acids. (Gene Ontology, GO_0004518)

Link: http://amigo.geneontology.org/amigo/term/GO:0004518
Set type: molecular function
Association: gene-molecular function associations from curated gene annotations
Measurement: association by literature curation

Genes (59):
N4BP1, RNASE1, RNASE11, AZGP1, RNASE3, RNASE6, EXOG, DNASE1L3, DIS3, MRE11, REXO1, PMS2, REXO1L1P, RNASE13, ANG, SLFN12, NME1, NTHL1, ENPP1, SAMHD1, APEX1, N4BP2, PLSCR1, RNASE8, EXO1,
RNASE7, RNASEH1, WRN, PDE12, RNASE2, DFFB, SETMAR, DDX1, SND1, RAG1, MAP1S, OGG1, RNASE12, ERCC5, ANKLE1, RNASE10, REXO4, ISG20L2, DNA2, DIS3L2, AEN, RNASET2, ZC3H12A, FEN1, ISG20,
MUS81, ERN2, PNKP, PARN, REXO5, XRN2, RNASEH2A, DCLRE1C, RNASEL
